Kinome_1106
Homo sapiens, DSigDB

Evidence: kinase inhibitor profiling, Roche panel

Targets (5):
- CDC7 (cell division cycle 7): Ki 2.51189 nM
- CDK2 (cyclin dependent kinase 2): Ki 3.98107 nM
- CLK4 (CDC like kinase 4): Ki 7.94328 nM
- GSK3B (glycogen synthase kinase 3 beta): Ki 12.5893 nM
- PRKACA (protein kinase cAMP-activated catalytic subunit alpha): Ki 3.98107 nM
